Set: BIOCARTA_TERT_PATHWAY
Species: Mus musculus
Database: MSigDB 2026.2.Mm, BioCarta pathways
Description: Overview of telomerase protein component gene hTert Transcriptional Regulation

Members (7):
- Max (Max protein)
- Myc (Myc proto-oncogene, bHLH transcription factor)
- Mzf1 (myeloid zinc finger 1)
- Sp1 (trans-acting transcription factor 1)
- Sp3 (trans-acting transcription factor 3)
- Trp53 (transformation related protein 53)
- Wt1 (WT1 transcription factor)
